Organism: Danio rerio
Source: FishEnrichr library GO Molecular Function 2018
Set type: genes annotated to a Gene Ontology molecular function

Genes (9):
hcrt, adcyap1a, pyya, apela, adcyap1b, si:rp71-1c10, npy, apln, ghrh

Set: neuropeptide receptor binding (GO:0071855)
